GO term: succinate-semialdehyde dehydrogenase [NAD(P)+] activity
Species: Arabidopsis thaliana
Database: Gene Ontology annotations
Description: Catalysis of the reaction: succinate semialdehyde + NAD(P)+ + H2O = succinate + NAD(P)H + H+.
Identifier: GO:0009013
Parent terms: is a oxidoreductase activity, acting on the aldehyde or oxo group of donors, NAD or NADP as acceptor
Child terms with annotated genes: succinate-semialdehyde dehydrogenase (NAD+) activity (1)
Aspect: molecular function
Evidence codes: IEA electronic annotation

Genes annotated directly (1):
- ALDH5F1 (aldehyde dehydrogenase 5F1): enables, IEA
